Compound: KEPONE
Species: Homo sapiens
Database: DGIdb

Targets (12):
- AR (androgen receptor): DTC
- ATXN2 (ataxin 2): DTC
- CYP3A4 (cytochrome P450 family 3 subfamily A member 4): DTC
- ESR1 (estrogen receptor 1): DTC
- GLP1R (glucagon like peptide 1 receptor): DTC
- HSP90AA1 (heat shock protein 90 alpha family class A member 1): DTC
- KCNH2 (potassium voltage-gated channel subfamily H member 2): DTC
- NFE2L2 (NFE2 like bZIP transcription factor 2): DTC
- NR3C1 (nuclear receptor subfamily 3 group C member 1): DTC
- PPARG (peroxisome proliferator activated receptor gamma): DTC
- RORC (RAR related orphan receptor C): DTC
- VDR (vitamin D receptor): DTC
